Organism: Mus musculus
Source: MSigDB 2026.2.Mm, GO biological process

Members (193):
Akt1, Kctd11, Sufu, Fgfr2, Disp1, Arl13b, Stil, Setd7, Pax6, Map3k10, Fgfr3, Kctd6, Sall3, Fkbp8, Prrx1, Chrd, Cfap410, Dhh, Gli3, Hsd11b2, Ptch2, Lrp2, Scube3, Skor2, Zic3,
Sall1, Ptch1, Tuba1a, Scube1, Gpc2, Ror2, Cdk20, Ift46, B9d1, Ulk3, Rfx4, Gas1, Nsdhl, Ift20, Arl3, Wdpcp, Cpap, Ift140, Chsy1, Uchl5, Arhgap36, Tedc1, Ihh, Mapk1, Prkaca,
Arl6, Ndp, Tctn1, Ro60, Cdk1, Actrt1, Traf3ip1, Ext1, Arrb2, Kif3a, Iqce, Fbxl17, Slitrk4, Ift81, Hspg2, Mosmo, Dlg5, Gas8, Cc2d2a, Tctn3, Tmed2, Pttg1, Smo, Gpc3, Wdr11,
Kctd1, Kif7, Ulk4, Hhipl1, Rb1, Cibar1, Hipk2, Tctn2, Arrb1, Efcab7, Tbc1d32, Por, Intu, Gpr37l1, Scube2, Tubd1, Fgf10, Prkcd, Mgrn1, Sfrp1, Tulp3, Hes1, Runx2, Ift122, 2700049A03Rik,
Bbs7, Wnt9a, Rora, Shox2, Evc, Gsk3b, Ift80, Dzip1, Ift52, Glis2, Ift56, Tedc2, Ptchd1, Ift27, Gm16364, Evc2, Gli1, Tmem216, Pkd2l1, Kctd21, Foxf1, Ccdc66, Smurf1, Stk36, Rab34,
Enpp1, Ift57, Foxa2, Wnt7b, Zic1, Grk2, Dzip1l, Hhip, Septin2, Dync2h1, Ncoa2, Ubr5, Cnpy4, Vcp, Ttc23, Wdr19, Cd3e, Ctnna1, Gli2, Armc9, Tmem231, Ift25, Gpr161, Ift88, Serpine2,
Ptpdc1, Hes5, Fuz, Boc, C2cd3, Ttbk2, Ttc21b, Wnt10b, Herc4, Nog, Hhat, Rab23, Rpgrip1l, Cluap1, Shh, Fgf9, Megf8, Cyp27a1, Cplane2, Dyrk2, Iqub, Tgfbr2, Mks1, Prrx2, Pdx1,
Disp2, Foxa1, Ndst1, Txndc15, Pdcl, Prkacb, Tmem17, Ift172, Hipk1, Btrc, Nkx6-1, Cdon, Rack1, Smurf2, Zfp423, Isl1, Gorab, Nkx2-2

Gene list: GOBP_SMOOTHENED_SIGNALING_PATHWAY
smoothened signaling pathway
Exact source: GO:0007224
